# felbamate pharmacokinetics pathway

Organism: Homo sapiens
Source: Rat Genome Database Pathway Ontology annotations
Evidence codes: EXP inferred from experiment

The pathway of processing - absorption, distribution, metabolism or elimination - of felbamate. Genetic variations can result in changes in the availability of the drug.

Genes annotated directly: EXP from SMPDB (4):
ADH1A CYP3A4 CYP2E1 ALDH3A1

Identifier: PW:0002390
Parent terms: is a felbamate drug pathway
